Organism: Mus musculus
Source: Enrichr library Allen Brain Atlas
Set type: genes expressed above or below the brain average in a brain structure
Resource: http://www.brain-map.org/

Up-regulated or higher (301):
A1cf, Abca8b, Abhd16a, Aco1, Actr2, Acy1, Adora2b, Afg1l, Alkbh2, Alkbh8, Ap2m1, Ap3s1, Arhgdia, Arhgef2, Arhgef7, Arpp21, Ascc2, Bnc1, Atoh8, Bbip1, Btbd3, C10ORF90, C11ORF53, C12ORF66, C12ORF71,
C19ORF43, C1qtnf4, C5ORF52, Cabp2, Casp3, Ccdc81, Cckbr, Ccne1, Cd19, Cdc34, Cdhr1, Cdipt, Cdo1, Cenpt, Chmp1b, Clec7a, Clip4, Cmpk1, Cnga1, Cntn5, Cpxcr1, Crh, Crhr2, Crispld2, Crnkl1,
Crtc2, Cs, Csrnp2, Cyld, Dab1, Dab2ip, Ddx27, Dhrs3, Disc1, Dkk2, Dnajc10, Dner, Dock3, Drd1, Dusp3, E2f3, Efna1, Egln2, Eipr1, Entpd1, Epha10, Epha3, Epha6, Epha7, Erc2,
Evi2b, Exosc2, Fam110c, Fam3c, Farp1, Fbf1, Fbrs, Fbxl6, Fbxo34, Fbxo45, Fcer2a, Fem1a, Filip1, Fis1, Fjx1, Foxd2, Frzb, Fstl3, Fut2, Gadl1, Gal3st3, Galk2, Garin2, Gask1a, Gipc1,
Gnal, Gpa33, Gpr83, Gpr88, Gprin3, Grem2, Gtf2h3, Helb, Hip1, Hmgcr, Hs3st1, Hs3st2, Htr2a, Idh3a, Ikbkb, Il1rl2, Ilf2, Ilkap, Itgav, Ivns1abp, Jdp2, Elk3, Kcnk13, Kcnk2, Kctd11,
Kif18a, Kin, Klk9, Krt23, Lag3, Lancl2, Lcmt1, Lingo2, Lipg, Lmo7, LOC102723545, Lonrf3, Lrrc57, Lsm14b, Marcksl1, Med31, Meig1, Melk, MGC50722, Mical1, Mn1, Mpdu1, Mrps5, Mms19, MS4A6A,
Mxd4, Nab1, Nagk, Nanos2, Nav1, Negr1, Nlk, Nmt2, Npepl1, Nphp1, Nptx2, Nr0b1, Nrtn, Nsun5, Ntm, Nudt1, Nvl, Ocrl, Omg, Os9, Otof, Otud6a, Oxtr, Pabpn1l, Pawr,
Pcif1, Pcsk9, Pde4b, Pde6b, Pde7b, Pdgfc, Pdlim7, Pdzrn3, Pex5, Phf21b, Pid1, Pip4k2c, Pitx3, Ccn3, Plxnd1, Pnrc1, Podnl1, Polr2k, Pou5f2, Ppfibp1, Ppm1l, Ppp1r7, Ppp2ca, Ppp2r2c, Ppp4r1,
Prickle2, Prkar2b, Prkci, Prkcq, Ptn, Ptpn6, Ptprg, Pttg1ip, Qsox2, Rarb, Rars2, Rasgef1c, Rbck1, Rcsd1, Rgs14, Rgs9, Riok3, Rnf121, Rnf130, Rnf167, Rnpepl1, Robo2, Ror2, Rprm, Rps6ka5,
Rrad, Rras2, Rsrc1, Runx3, Samd4b, Sbsn, Scube1, Selenow, Selplg, Serp2, Serpina9, Siglecg, Sirt5, Slc13a5, Slc15a1, Slc17a4, Dda1, Slc22a1, SLC22A24, Slc26a1, Slc2a10, Slc30a3, Slc30a7, Slc35a4, Slc39a11,
Slc9a9, Slpi, Snx18, Speg, Sptlc1, St14, Stim1, Stx1a, Tacr1, Tafa2, Tas2r131, Tctn3, Tfec, Tff3, Thoc3, Tiam1, Tmem11, Tmem120b, Tmem39b, Tmem40, Tnfrsf8, Tomm6, Tomm70a, Tox3, Trim39,
Trim50, Trim9, Trps1, Tsnax, Tspan13, Tssk2, Txndc15, Tyro3, Tyrobp, UGT2B10, Usp16, Vamp2, Vmp1, Vps4a, Wdr74, Xrcc6, Zbed3, Zbtb34, Zcchc8, Zfand5, Zfp148, Zfp410, Zfp697, Zfp830, Zhx1,
Zmat5

Down-regulated or lower (300):
Abca1, Acadl, Acbd3, Adam30, Adamtsl1, Adgrv1, Adipor2, Adpgk, Ahnak, Aicda, Ak4, Akap12, Ambn, Amigo2, Ankrd24, Ankrd55, Ano10, Anxa9, Arhgap12, Atp11a, Atp13a4, Atp7a, Atp7b, Avpr2, Bcam,
Bend6, C12ORF65, C15ORF26, C16ORF13, C16ORF54, C16ORF58, C1ORF228, C1ql2, C21ORF62, C2cd4a, C2ORF72, C3ORF20, C5ORF63, Casp9, Cbln4, Ccdc120, Ccdc18, Ccdc61, Ccdc78, Ccl17, Cd151, Cd300lg, Cd55, Cd63, Cd83,
Cdca4, Ces4a, Cfap65, Cfh, Cldn4, Clec14a, Cmtm8, Col15a1, Col4a5, Col4a6, Crebl2, Crygn, CSHL1, Cstb, Gip, Ctif, Cubn, Cxcl5, Cxxc4, Cyb5d1, CYP4F2, Ddx31, Ddx55, Dennd1b, Dio1,
Dlec1, Dsg3, Dydc2, Eci1, Edil3, Emb, Endog, Ephb3, Eya4, Fam163a, Fam174a, Fancc, Fbxl13, Fchsd2, Fsd1l, Fuz, Fzd6, Gfral, Ghrh, Gjb6, Glra1, Glrx5, Gnrhr, Gp2, Gpc6,
Gpld1, Gpsm3, Grk4, Gucy2c, Gys2, Hccs, Hemk1, Higd1a, Hjurp, Hopx, Hp, Hycc2, Icmt, Ifnk, Il17rc, Il27ra, Il6st, Insl6, Iqsec1, Itga2, Itga3, Itga8, Itgb3bp, Itih3, Kcng4,
Kcnj8, Kctd5, Kctd8, Kndc1, Kntc1, Krt81, Krtdap, Laptm4a, Lcn9, Lgals3bp, Lgi4, Lhx5, Lmf1, Lrig1, Lrrc3c, Lsamp, Lsm5, Lvrn, Ly6g5b, Mael, Manba, Maoa, Map3k1, Mapk15, Ebf3,
Mavs, Mc3r, Mcm8, Mettl15, Mid1, Mkrn2, Mrps11, Msto1, Mthfd1, Myb, Nags, Ndufa1, Nenf, Nfyc, Nid1, Nkain3, Nkain4, Nova1, Noxo1, Nrbp1, Ntn4, Odf4, Ogg1, Onecut1, Or1m1,
OR3A3, Or51e1, Or51s1, Orc3, Ostn, P2rx5, Pals1, Pals2, Pank2, Pappa2, Paqr6, Paqr8, Parva, Pcdhb2, Pcolce, Pcyt1a, Pdcd2, Pdcl3, Pdgfd, Phldb2, Pilra, Pkd2l1, Pla2g12a, Pla2g4a, Pla2g7,
Plcb4, Plcd1, Pld5, Plg, Plin3, Ppm1n, Prdx1, Prkaa1, Prkra, Prlr, Prom2, Prpsap2, Prr5l, Prrg4, Prss41, Psmd5, Ptgfr, Tns1, Qrsl1, Rab37, Rac3, Rdm1, Ret, Rassf4, Rnh1,
Rps17, Rttn, Rwdd2a, Sall4, Sema3d, Serpinb7, Serpinf1, Serpinh1, Sgpp2, Slc16a3, Slc18a2, Slc1a7, Slc25a13, Slc25a15, Slc25a31, Slc25a34, Slc4a9, Slc6a13, Smoc1, Sox13, Sp1, Spag4, Sparc, Spast, Spopl,
Srebf1, Ssbp1, Steap2, Sun3, Svopl, Syt4, Syt8, Sytl3, Taf9b, TAZ, Tead1, Tektl1, Them4, Thsd4, Tie1, Tjp3, Tlr7, Tm9sf4, Tmem129, Tmem145, Tmem190, Tmem232, Tmem239, Tmem41a, Tnfsf13b,
Tpcn2, Tpra1, Trmu, Tsc22d3, Tsku, Tspan12, Tspan6, Tspan8, Ttc38, Ttc4, Ttll8, Tubb1, Ube2u, Vamp1, Vav1, Vwf, Wnt2b, Wnt4, Wnt6, Zbtb49, ZNF559-ZNF177, ZNF566, ZNF726, Znrf4, Zpbp

Set: layer 3 of VPrP cortex
